Organism: Gallus gallus
Source: miEAA, miRBase Chromosomes precursor

microRNAs (1):
gga-mir-12289-2

microRNA set: AADN04008593.1
